perinuclear theca
Canis lupus familiaris, Gene Ontology annotations

A condensed cytoplasmic structure that covers the nucleus of mammalian spermatozoa except for a narrow zone around the insertion of the tail. It shows two distinct regions, a subacrosomal layer and, continuing caudally beyond the acrosomic system, the postacrosomal sheath. The perinuclear theca has been considered a cytoskeletal scaffold responsible for maintaining the overall architecture of the mature sperm head; however, recent studies indicate that the bulk of its constituent proteins are not traditional cytoskeletal proteins but rather a variety of cytosolic proteins.

Identifier: GO:0033011
Parent terms: is a cytoskeleton; part of perinuclear region of cytoplasm
Child terms with annotated genes: cytoskeletal calyx (2)
Aspect: cellular component
Evidence codes: IEA electronic annotation

Genes annotated directly: located in, IEA (10):
- FNDC8 (fibronectin type III domain containing 8)
- ACTRT2 (actin related protein T2)
- CAPZA3 (capping actin protein of muscle Z-line subunit alpha 3)
- FABP9 (fatty acid binding protein 9)
- H2BL1 (H2B.L histone variant 1)
- ACTL9 (actin like 9)
- GSTO2 (glutathione S-transferase omega 2)
- ACTL7A (actin like 7A)
- CYLC1 (cylicin 1)
- CYLC2 (cylicin 2)
